PMC3470785-NIHMS377161-supplement-6.pdf-3-ERG ERG
Homo sapiens, Enrichr library Rummagene transcription factors

Study: PMC3470785
Set type: gene sets mined from supplementary tables of open-access papers
Resource: https://rummagene.com/

Genes (26):
ETS1 ETS2 ETV4 ETV6 EWSR1 EZH2 F3 FASN FER FES FGF3 FGF4 FGF5 FGFR1 FGFR2 FGR FLI1 FLT1 FOS FOSB FOXG1 FUS FYN GAS6 GDNF
MECOM
